microRNA set: neuromuscular junction development
Species: Mus musculus
Database: miEAA, miRPathDB GO Biological process mature

microRNAs (1):
- mmu-miR-1949
